# thiazole biosynthetic process

Organism: Saccharomyces cerevisiae S288C
Source: Gene Ontology annotations
Aspect: biological process
Evidence codes: IBA biological aspect of ancestor; IDA direct assay; IEA electronic annotation

The chemical reactions and pathways resulting in the formation of a thiazole, a five-membered heterocyclic ring structure containing a sulfur in the 1-position and a nitrogen in the 3-position.

Genes annotated directly (1):
- THI4 (thiamine thiazole synthase): involved in, IDA PMID:22031445; IBA; IEA

Identifier: GO:0052837
Synonyms: thiazole anabolism; thiazole biosynthesis; thiazole formation; thiazole synthesis
Parent terms: is a sulfur compound biosynthetic process; is a thiazole metabolic process
